Organism: Dictyostelium discoideum
Source: Gene Ontology annotations
Aspect: biological process
Evidence codes: IBA biological aspect of ancestor; IDA direct assay; IMP mutant phenotype

Genes annotated directly (7):
- abpA (actin binding protein A): involved in, IDA PMID:8486739
- abpB (34 kDa actin-binding protein): involved in, IDA PMID:6707016; IBA
- abpC (actin binding protein): acts upstream of or within, IMP PMID:7876307
- ctxA (actin binding protein): involved in, IDA PMID:8752217
- DDB_G0269824 (hypothetical protein): involved in, IBA
- gxcB (RhoGEF domain-containing protein): involved in, IDA PMID:16781009; IBA
- mhkA (Alpha kinase family protein): involved in, IDA PMID:16372899

GO term: actin crosslink formation
The process in which two or more actin filaments are connected together by proteins that act as crosslinks between the filaments. The crosslinked filaments may be on the same or differing axes.
Identifier: GO:0051764
Synonyms: actin crosslinking; formation of actin crosslink
Parent terms: is a actin filament organization
